regulation of protein localization (GO:0032880)
Mus musculus, miEAA, GO Annotations indirect mature

microRNAs (173):
mmu-miR-875-3p, mmu-miR-374b-5p, mmu-miR-1192, mmu-miR-190a-5p, mmu-miR-29b-1-5p, mmu-miR-3082-5p, mmu-miR-324-3p, mmu-miR-452-3p, mmu-miR-150-5p, mmu-miR-155-5p, mmu-miR-155-3p, mmu-miR-677-5p, mmu-miR-342-5p, mmu-miR-322-5p, mmu-miR-3071-5p, mmu-miR-3089-5p, mmu-miR-466d-5p, mmu-miR-543-3p, mmu-miR-467f, mmu-miR-425-5p, mmu-miR-493-3p, mmu-miR-541-5p, mmu-miR-29c-3p, mmu-miR-5099, mmu-miR-10a-5p,
mmu-miR-3065-5p, mmu-miR-301b-3p, mmu-miR-200c-3p, mmu-miR-3471, mmu-miR-503-5p, mmu-miR-297b-5p, mmu-miR-761, mmu-miR-717, mmu-miR-16-5p, mmu-miR-148a-3p, mmu-miR-5101, mmu-miR-511-3p, mmu-miR-214-3p, mmu-miR-1187, mmu-miR-1896, mmu-miR-199a-3p, mmu-miR-369-3p, mmu-miR-3093-5p, mmu-miR-30e-5p, mmu-miR-466i-5p, mmu-miR-449a-5p, mmu-miR-210-3p, mmu-miR-15a-5p, mmu-miR-7b-5p, mmu-miR-24-3p,
mmu-miR-200b-3p, mmu-miR-1264-3p, mmu-miR-146a-5p, mmu-miR-1958, mmu-miR-664-3p, mmu-miR-3098-5p, mmu-miR-1960, mmu-miR-145a-5p, mmu-miR-26a-5p, mmu-miR-15b-5p, mmu-miR-124-3p, mmu-miR-181a-5p, mmu-miR-29b-3p, mmu-miR-1955-3p, mmu-miR-5135, mmu-miR-669f-3p, mmu-miR-500-3p, mmu-miR-1198-5p, mmu-miR-497a-5p, mmu-miR-27b-3p, mmu-let-7b-5p, mmu-miR-34b-5p, mmu-miR-669c-3p, mmu-miR-129-1-3p, mmu-miR-466q,
mmu-miR-694, mmu-miR-669h-3p, mmu-miR-344f-5p, mmu-miR-29a-3p, mmu-miR-466o-3p, mmu-miR-206-3p, mmu-miR-1907, mmu-miR-692, mmu-miR-466f-3p, mmu-miR-204-5p, mmu-miR-182-5p, mmu-miR-1983, mmu-miR-466m-3p, mmu-miR-124-5p, mmu-miR-149-5p, mmu-miR-540-3p, mmu-miR-3572-3p, mmu-miR-1195, mmu-miR-412-3p, mmu-miR-743b-3p, mmu-miR-665-3p, mmu-miR-223-3p, mmu-miR-709, mmu-miR-3095-3p, mmu-miR-30c-5p,
mmu-miR-5119, mmu-miR-34a-5p, mmu-miR-466k, mmu-miR-3102-3p, mmu-miR-128-3p, mmu-miR-466p-5p, mmu-miR-19b-3p, mmu-miR-17-5p, mmu-miR-30b-5p, mmu-miR-10b-5p, mmu-miR-743a-3p, mmu-miR-3470b, mmu-miR-362-5p, mmu-miR-9-5p, mmu-miR-466l-5p, mmu-miR-222-3p, mmu-miR-297c-5p, mmu-miR-5125, mmu-miR-30a-5p, mmu-miR-3087-3p, mmu-miR-1197-3p, mmu-miR-3064-5p, mmu-miR-691, mmu-miR-3064-3p, mmu-miR-466a-5p,
mmu-miR-1904, mmu-miR-27a-3p, mmu-miR-329-3p, mmu-miR-495-3p, mmu-miR-669k-3p, mmu-miR-429-3p, mmu-miR-3110-5p, mmu-miR-466i-3p, mmu-miR-3098-3p, mmu-miR-30d-5p, mmu-miR-362-3p, mmu-miR-759, mmu-miR-152-3p, mmu-miR-3473c, mmu-miR-129-2-3p, mmu-miR-501-5p, mmu-miR-148b-3p, mmu-miR-297a-5p, mmu-miR-3085-3p, mmu-miR-203-3p, mmu-miR-1928, mmu-miR-7a-5p, mmu-miR-1934-5p, mmu-miR-758-3p, mmu-miR-1894-3p,
mmu-miR-143-3p, mmu-miR-195a-5p, mmu-miR-466e-5p, mmu-miR-539-5p, mmu-miR-876-5p, mmu-miR-339-5p, mmu-miR-384-5p, mmu-miR-96-3p, mmu-miR-340-5p, mmu-miR-3105-3p, mmu-miR-501-3p, mmu-miR-101a-3p, mmu-miR-1894-5p, mmu-miR-1930-5p, mmu-miR-804, mmu-miR-1199-5p, mmu-miR-221-3p, mmu-miR-136-5p, mmu-miR-669b-5p, mmu-miR-298-5p, mmu-miR-590-3p, mmu-miR-3074-5p, mmu-miR-706
